# thalamic eminence

Organism: Danio rerio
Source: ZFIN single-gene phenotypes, by affected structure or process
Aspect: zebrafish anatomy

Part of the forebrain that is ventral to the ventral thalamus and dorsal to the preoptic area. See page 44 of the Atlas of Early Zebrafish Brain Development.

Genes whose perturbation gives this phenotype (1):
- hrh3 (histamine receptor H3): (calcium ion transport into cytosol increased occurrence) hrh3<uol1/uol1>; jf4Tg ZDB-PUB-200804-2

Identifier: ZFA:0007010
Synonyms: eminentia thalami
Parent terms: is a anatomical entity; is a multi-tissue structure; part of forebrain
